# embryonic/larval recurrent nerve

Organism: Drosophila melanogaster
Source: FlyBase phenotype annotations (phenotypic class, or the anatomical structure affected)

Embryonic or larval nerve connecting the frontal ganglion to the hypocerebral and paraesophageal ganglia. It contains approximately 50 neuronal projections and is surrounded by flattened cells - probably glia.

Genes whose perturbation gives this phenotype (3):
- aos (argos): aos<Δ7> PMID:9693145
- Ret (Ret oncogene): Ret<LM3> (embryonic stage) PMID:29361562; Ret<LM1> (embryonic stage) PMID:29361562; Ret<LM2> (embryonic stage) PMID:29361562
- spi (spitz): spi<1> PMID:9693145

Identifier: FBbt:00002631
Synonyms: larval RcN; larval recurrens nerve; larval RN
Parent terms: is a nerve
